Organism: Homo sapiens
Source: Enrichr library Jensen TISSUES
Set type: genes or proteins expressed in a tissue or cell type
Resource: http://tissues.jensenlab.org/

Genes (11):
ARHGAP18, CAPN6, DRG2, MTX1, MTX2, MTX3, NOSIP, RACGAP1, RMRP, SPATS2L, YJU2B

Set: Thoracic_ganglion
